# enterocyte

Organism: Danio rerio
Source: ZFIN single-gene phenotypes, by affected structure or process
Aspect: zebrafish anatomy

An epithelial cell that has its apical plasma membrane folded into microvilli to provide ample surface for the absorption of nutrients from the intestinal lumen.

Genes whose perturbation gives this phenotype (14):
- ahctf1 (AT-hook containing transcription factor 1): (nucleus shape) ahctf1<ti262c/ti262c>; vu16Tg ZDB-PUB-090406-2; (nucleus mislocalised) ahctf1<ti262c/ti262c>; vu16Tg ZDB-PUB-090406-2
- atp6ap2 (ATPase H+ transporting accessory protein 2): (Golgi apparatus dilated) atp6ap2<p250/p250> (AB/TU) ZDB-PUB-120404-16
- cdx1b (caudal type homeobox 1 b): (microvillus decreased length) WT + MO1-cdx1b ZDB-PUB-090309-11; (morphology) WT + MO1-cdx1b ZDB-PUB-090309-11; (cuboid) WT + MO1-cdx1b ZDB-PUB-090309-11
- cse1l (chromosome segregation 1 like): (decreased height) cse1l<s866/s866> ZDB-PUB-101018-11; (microvillus decreased length) cse1l<s866/s866> ZDB-PUB-101018-11
- ltv1 (LTV1 ribosome biogenesis factor): (decreased distribution) ltv1<swu54/swu54> (TU) ZDB-PUB-211026-10
- mttp (microsomal triglyceride transfer protein): (lipid droplet increased amount) mttp<y79/y79> ZDB-PUB-200810-11
- myo1b (myosin IB): (vesicle increased amount) TL + MO2-myo1b ZDB-PUB-241206-2; (vesicle increased amount) myo1b<idv11/idv11> (TL) ZDB-PUB-241206-2; (cytoplasm mislocalised) myo1b<idv11/idv11> (TL) ZDB-PUB-241206-2; 1 more
- myo5b (myosin VB): (microvillus mislocalised) myo5b<t30834/t30834> ZDB-PUB-160809-11; (secretory granule accumulation enterocyte apical side) myo5b<t30834/t30834>; zf106Tg ZDB-PUB-160809-11; (microvillus decreased length) myo5b<t30834/t30834> ZDB-PUB-160809-11; 5 more
- npc1 (Niemann-Pick disease, type C1): (vacuole increased amount) npc1<zf3970/zf3970> (AB) ZDB-PUB-230404-50; (lipid increased amount) npc1<zf3970/zf3970> (AB) ZDB-PUB-230404-50; (lipid increased amount) npc1<zf3971/zf3971> (AB) ZDB-PUB-230404-50; 1 more
- pllp (plasmolipin): (recycling endosome mislocalised radially) pllp<pd1116/pd1116> ZDB-PUB-150224-2
- tm6sf2b (transmembrane 6 superfamily member 2b): (endoplasmic reticulum lumen increased width) WT + MO1-tm6sf2b ZDB-PUB-161228-1; (lipid droplet increased amount) WT + MO1-tm6sf2b ZDB-PUB-161228-1
- unc45a (unc-45 myosin chaperone A): (microvillus decreased length) unc45a<tr12/tr12> ZDB-PUB-220517-17; (microvillus decreased amount) unc45a<tr12/tr12> ZDB-PUB-220517-17; (apical plasma membrane spatial pattern) unc45a<tr12/tr12> ZDB-PUB-220517-17; 1 more
- vps33b (VPS33B late endosome and lysosome associated): (cytoplasm composition) WT + MO2-vps33b ZDB-PUB-051116-1; (Golgi stack dilated) WT + MO2-vps33b ZDB-PUB-051116-1
- vps51 (VPS51 subunit of GARP complex): (Golgi apparatus dilated) vps51<p9emcf/p9emcf> ZDB-PUB-060412-3

Further genes annotated to more specific terms (4):
- amn (amnion associated transmembrane protein)
- cubn (cubilin (intrinsic factor-cobalamin receptor))
- dab2 (DAB adaptor protein 2)
- tpte (transmembrane phosphatase with tensin homology)

Identifier: ZFA:0009269
Synonyms: enterocytes
Parent terms: is a anatomical entity; is a brush border epithelial cell; part of intestinal epithelium
Child terms with annotated genes: lysosome-rich enterocyte (4)
